Organism: Homo sapiens
Source: MSigDB 2026.2.Hs, GO biological process

Members (21):
ADAMTS12 ADAMTS7 CCN4 CHADL EFEMP1 GDF5 GREM1 LEP MIR21 NKX3-2 NR5A2 PTH PTHLH PTPN11 RFLNA RFLNB SNAI2 SOX9 TGFBR1 WNT11 WNT9A

Gene set: GOBP_NEGATIVE_REGULATION_OF_CARTILAGE_DEVELOPMENT
negative regulation of cartilage development
Exact source: GO:0061037
